GO term: gene conversion
Species: Saccharomyces cerevisiae S288C
Database: Gene Ontology annotations
Description: A DNA recombination process that results in the unidirectional transfer of genetic material from a donor sequence to a highly homologous acceptor. The resulting acceptor sequence is identical to that of the donor.
Identifier: GO:0035822
Parent terms: is a homologous recombination
Child terms with annotated genes: meiotic gene conversion (3); gene conversion at mating-type locus (5)
Aspect: biological process
Evidence codes: IEA electronic annotation; IMP mutant phenotype

Genes annotated directly (2):
- POL2 (DNA polymerase epsilon catalytic subunit): involved in, IMP PMID:20595613
- MSH2 (mismatch repair ATPase MSH2): involved in, IEA

Further genes annotated to more specific terms (7):
EXO1, HO, RAD27, RMR1, SAE2, SGS1, SOH1
